# segment of leg

Organism: Drosophila melanogaster
Source: Alliance of Genome Resources curated wild-type expression

Any appendage segment (FBbt:00007018) that is part of some leg (FBbt:00004640).

Genes expressed here (3):
- E(spl)m2-BFM (Enhancer of split m2, Bearded family member): (prepupal stage P2, RNA in situ) PMID:10903170
- E(spl)malpha-BFM (Enhancer of split malpha, Bearded family member): (prepupal stage P2, RNA in situ) PMID:10903170
- Ser (Serrate): (pupal stage, immunohistochemistry) PMID:11714676; (late third instar larval stage, in situ reporter) PMID:11714676; 2 more

Further genes annotated to more specific terms (119):
- al (aristaless)
- anox (anorexia)
- aos (argos)
- ap (apterous)
- ato (atonal)
- B-H1 (BarH1)
- B-H2 (BarH2)
- bab1 (bric a brac 1)
- bab2 (bric a brac 2)
- bib (big brain)
- CadN (Cadherin-N)
- Calx (Na/Ca-exchange protein)
- caps (capricious)
- cato (cousin of atonal)
- CdGAPr (Cd GTPase activating protein-related)
- CheA29a (Chemosensory protein A 29a)
- CheB42a (Chemosensory protein B 42a)
- dac (dachshund)
- Desi (Desiccate)
- disco (disconnected)
- Dll (Distal-less)
- Dnah3 (dynein, axonemal, heavy chain 3)
- Dnai2 (dynein, axonemal, intermediate chain 2)
- dsx (doublesex)
- E(spl)m8-HLH (Enhancer of split m8, helix-loop-helix)
- E(spl)mbeta-HLH (Enhancer of split mbeta, helix-loop-helix)
- Fas2 (Fasciclin 2)
- fj (four-jointed)
- fkh (fork head)
- fru (fruitless)
- fuss (fussel)
- fz (frizzled)
- Gp150 (Gp150)
- Gr22b (Gustatory receptor 22b)
- Gr22c (Gustatory receptor 22c)
- Gr22d (Gustatory receptor 22d)
- Gr22e (Gustatory receptor 22e)
- Gr28a (Gustatory receptor 28a)
- Gr28b (Gustatory receptor 28b)
- Gr32a (Gustatory receptor 32a)
- Gr33a (Gustatory receptor 33a)
- Gr36a (Gustatory receptor 36a)
- Gr39a (Gustatory receptor 39a)
- Gr39b (Gustatory receptor 39b)
- Gr43a (Gustatory receptor 43a)
- Gr58c (Gustatory receptor 58c)
- Gr59a (Gustatory receptor 59a)
- Gr59d (Gustatory receptor 59d)
- Gr5a (Gustatory receptor 5a)
- Gr61a (Gustatory receptor 61a)
- Gr64a (Gustatory receptor 64a)
- Gr64b (Gustatory receptor 64b)
- Gr64c (Gustatory receptor 64c)
- Gr64e (Gustatory receptor 64e)
- Gr64f (Gustatory receptor 64f)
- Gr66a (Gustatory receptor 66a)
- Gr89a (Gustatory receptor 89a)
- Gr8a (Gustatory receptor 8a)
- Gr93b (Gustatory receptor 93b)
- Gr98d (Gustatory receptor 98d)
- Graf (GTPase regulator associated with FAK)
- grn (grain)
- Gyc89Da (Guanylyl cyclase at 89Da)
- Gyc89Db (Guanylyl cyclase at 89Db)
- hid (head involution defective)
- Ir20a (Ionotropic receptor 20a)
- Ir47a (Ionotropic receptor 47a)
- Ir52a (Ionotropic receptor 52a)
- Ir52c (Ionotropic receptor 52c)
- Ir52d (Ionotropic receptor 52d)
- Ir56a (Ionotropic receptor 56a)
- Ir56b (Ionotropic receptor 56b)
- Ir56d (Ionotropic receptor 56d)
- Ir62a (Ionotropic receptor 62a)
- Ir76b (Ionotropic receptor 76b)
- Ir7a (Ionotropic receptor 7a)
- Ir94h (Ionotropic receptor 94h)
- klu (klumpfuss)
- ktub (king tubby)
- Ldh (Lactate dehydrogenase)
- Lk (Leucokinin)
- mtt (mangetout)
- NaCP60E (Na channel protein 60E)
- nan (nanchung)
- nompA (no mechanoreceptor potential A)
- nub (nubbin)
- nw (narrow)
- Obp57d (Odorant-binding protein 57d)
- Obp57e (Odorant-binding protein 57e)
- pain (painless)
- per (period)
- pnt (pointed)
- Poxn (Pox neuro)
- ppk11 (pickpocket 11)
- ppk13 (pickpocket 13)
- ppk19 (pickpocket 19)
- pyx (pyrexia)
- RhoGAP100F (Rho GTPase activating protein at 100F)
- RhoGAP5A (Rho GTPase activating protein at 5A)
- RhoGAP68F (Rho GTPase activating protein at 68F)
- RhoGAP71E (Rho GTPase activating protein at 71E)
- RhoGAP92B (Rho GTPase activating protein at 92B)
- RhoGEF2 (Rho guanine nucleotide exchange factor 2)
- Root (Rootletin)
- Scr (Sex combs reduced)
- sens (senseless)
- shg (shotgun)
- smid (smallminded)
- Sos (Son of sevenless)
- stan (starry night)
- TfAP-2 (Transcription factor AP-2)
- tilB (touch insensitive larva B)
- trh (trachealess)
- trn (tartan)
- Trpgamma (Transient receptor potential cation channel gamma)
- Tusp (tusp)
- VGlut (Vesicular glutamate transporter)
- vn (vein)
- zfh2 (Zn finger homeodomain 2)

Identifier: FBbt:00007150
Parent terms: is a appendage segment; part of leg
Child terms with annotated genes: coxa (2); tibia (24); trochanter (4); femur (27); tarsal segment (93); pretarsus (11); tarsus (93)
